# positive regulation of cell differentiation

Organism: Homo sapiens
Source: Gene Ontology annotations
Aspect: biological process
Further genes annotated only to more specific terms: 703
Evidence codes: IBA biological aspect of ancestor; IDA direct assay; IEA electronic annotation; IGI genetic interaction; IMP mutant phenotype; ISS sequence or structural similarity; NAS non-traceable author statement; TAS traceable author statement

Any process that activates or increases the frequency, rate or extent of cell differentiation.

Genes annotated directly (39):
- FGF8 (fibroblast growth factor 8): involved in, TAS (results in development of auditory hair cell; occurs in cochlear inner hair cell) PMID:22235191
- DPF1 (double PHD fingers 1): involved in, NAS PMID:11790558
- HSP90AB1 (heat shock protein 90 alpha family class B member 1): involved in, IMP PMID:18239673
- GSK3B (glycogen synthase kinase 3 beta): involved in, IMP PMID:28122350
- SMARCC1 (SWI/SNF related BAF chromatin remodeling complex subunit C1): involved in, NAS PMID:11790558
- SMARCD2 (SWI/SNF related BAF chromatin remodeling complex subunit D2): involved in, NAS PMID:11790558; NAS PMID:12368262
- VHL (von Hippel-Lindau tumor suppressor): involved in, NAS PMID:12169691
- INS (insulin): involved in, NAS PMID:11742412
- SMARCE1 (SWI/SNF related BAF chromatin remodeling complex subunit E1): involved in, NAS PMID:11790558; NAS PMID:12368262
- CCN2 (cellular communication network factor 2): involved in, IDA (occurs in fibroblast) PMID:20008146; IBA
- SMARCD1 (SWI/SNF related BAF chromatin remodeling complex subunit D1): involved in, NAS PMID:11790558
- ARID1A (AT-rich interaction domain 1A): involved in, NAS PMID:11790558; NAS PMID:12368262
- PBRM1 (polybromo 1): involved in, NAS PMID:11790558
- ACTL6A (actin like 6A): involved in, NAS PMID:11790558
- RPS6KA1 (ribosomal protein S6 kinase A1): involved in, TAS PMID:18813292
- SLC6A6 (solute carrier family 6 member 6): acts upstream of, IMP (occurs in mononuclear cytotrophoblast cell) PMID:23519128
- DPF3 (double PHD fingers 3): involved in, NAS PMID:11790558
- SMARCB1 (SWI/SNF related BAF chromatin remodeling complex subunit B1): involved in, NAS PMID:11790558; NAS PMID:12368262
- SMARCD3 (SWI/SNF related BAF chromatin remodeling complex subunit D3): involved in, NAS PMID:11790558
- PHF10 (PHD finger protein 10): involved in, NAS PMID:11790558
- ACTB (actin beta): involved in, NAS PMID:11790558; NAS PMID:12368262
- ARID2 (AT-rich interaction domain 2): involved in, NAS PMID:11790558
- GDNF (glial cell derived neurotrophic factor): acts upstream of or within, IGI with EDN3 PMID:22897442
- BRD7 (bromodomain containing 7): involved in, NAS PMID:11790558
- RPS6KA3 (ribosomal protein S6 kinase A3): involved in, TAS PMID:18813292
- SRF (serum response factor): acts upstream of or within, IDA PMID:17576768
- POU4F2 (POU class 4 homeobox 2): involved in, ISS
- PPP1R13L (protein phosphatase 1 regulatory subunit 13 like): involved in, IBA; IEA
- CTNNB1 (catenin beta 1): involved in, NAS PMID:24847765
- SMARCA4 (SWI/SNF related BAF chromatin remodeling complex subunit ATPase 4): involved in, NAS PMID:11790558; NAS PMID:12368262
- SERPINF2 (serpin family F member 2): involved in, IDA (occurs in fibroblast) PMID:20008146; IEA
- ACTL6B (actin like 6B): involved in, NAS PMID:11790558; NAS PMID:12368262
- ZNF268 (zinc finger protein 268): involved in, IMP PMID:22235304
- EDN3 (endothelin 3): acts upstream of or within, IGI with GDNF PMID:22897442
- LEF1 (lymphoid enhancer binding factor 1): involved in, NAS PMID:24847765
- ARID1B (AT-rich interaction domain 1B): involved in, NAS PMID:11790558; NAS PMID:12368262
- SMARCA2 (SWI/SNF related BAF chromatin remodeling complex subunit ATPase 2): involved in, NAS PMID:11790558; NAS PMID:12368262
- AR (androgen receptor): involved in, IMP (has input Delta(1)-dihydrotestosterone) PMID:14521927
- SMARCC2 (SWI/SNF related BAF chromatin remodeling complex subunit C2): involved in, NAS PMID:11790558; NAS PMID:12368262

Genes annotated directly: involved in, IEA (26):
ACVR1, ACVRL1, AGER, BCL6, BMP2, BMP6, BMP7, BMPR2, BTC, GDF6, GDPD5, GHR, HMGB1, HMGB1P1, JAK2, LRP5, MTOR, NEUROG3, PLA2G3, PTN, TGFB1, TGFB2, TGFB3, TP63, TP73,
WNT3

Genes annotated directly: involved in, IBA (6):
CCN1, CCN3, CCN4, CCN5, CCN6, FGFR1

Genes annotated directly: involved in, ISS; IEA (7):
- DLX1 (distal-less homeobox 1)
- DLX2 (distal-less homeobox 2)
- INSM1 (INSM transcriptional repressor 1)
- ISL1 (ISL LIM homeobox 1)
- NEUROD1 (neuronal differentiation 1)
- NEUROD4 (neuronal differentiation 4)
- PA2G4 (proliferation-associated 2G4)

Complexes and other annotated entities (31):
- Neural progenitor-specific SWI/SNF ATP-dependent chromatin remodeling complex, ARID1B-SMARCA2 variant: involved in, NAS PMID:11790558
- Brain-specific SWI/SNF ATP-dependent chromatin remodeling complex, ARID1A-SMARCA4 variant: involved in, NAS PMID:12368262
- Neural progenitor-specific SWI/SNF ATP-dependent chromatin remodeling complex, ARID1B-SMARCA4 variant: involved in, NAS PMID:11790558
- SWI/SNF ATP-dependent chromatin remodeling complex, ACTL6A-ARID1A-SMARCA4 variant: involved in, NAS PMID:11790558
- SWI/SNF ATP-dependent chromatin remodeling complex, ACTL6B-ARID1A-SMARCA4 variant: involved in, NAS PMID:11790558
- Muscle cell-specific SWI/SNF ATP-dependent chromatin remodeling complex, ACTL6B-ARID1B-SMARCA4 variant: involved in, NAS PMID:11790558
- Neuron-specific SWI/SNF ATP-dependent chromatin remodeling complex, ARID1B-SMARCA4 variant: involved in, NAS PMID:11790558
- SWI/SNF ATP-dependent chromatin remodeling complex, ACTL6A-ARID1B-SMARCA4 variant: involved in, NAS PMID:11790558
- SWI/SNF ATP-dependent chromatin remodeling complex, ACTL6A-ARID1A-SMARCA2 variant: involved in, NAS PMID:11790558
- Neural progenitor-specific SWI/SNF ATP-dependent chromatin remodeling complex, ARID1A-SMARCA4 variant: involved in, NAS PMID:11790558
- Polybromo-associated SWI/SNF ATP-dependent chromatin remodeling complex, ACTL6A variant: involved in, NAS PMID:11790558
- Neuron-specific SWI/SNF ATP-dependent chromatin remodeling complex, ARID1A-SMARCA4 variant: involved in, NAS PMID:11790558
- Muscle cell-specific SWI/SNF ATP-dependent chromatin remodeling complex, ACTL6A-ARID1B-SMARCA2 variant: involved in, NAS PMID:11790558
- Neuron-specific SWI/SNF ATP-dependent chromatin remodeling complex, ARID1A-SMARCA2 variant: involved in, NAS PMID:11790558
- SWI/SNF ATP-dependent chromatin remodeling complex, ACTL6B-ARID1A-SMARCA2 variant: involved in, NAS PMID:11790558
- Muscle cell-specific SWI/SNF ATP-dependent chromatin remodeling complex, ACTL6B-ARID1B-SMARCA2 variant: involved in, NAS PMID:11790558
- Polybromo-associated SWI/SNF ATP-dependent chromatin remodeling complex, ACTL6B variant: involved in, NAS PMID:11790558
- Muscle cell-specific SWI/SNF ATP-dependent chromatin remodeling complex, ACTL6A-ARID1A-SMARCA2 variant: involved in, NAS PMID:11790558
- SWI/SNF ATP-dependent chromatin remodeling complex, ACTL6A-ARID1B-SMARCA2 variant: involved in, NAS PMID:11790558
- Muscle cell-specific SWI/SNF ATP-dependent chromatin remodeling complex, ACTL6A-ARID1A-SMARCA4 variant: involved in, NAS PMID:11790558
- Muscle cell-specific SWI/SNF ATP-dependent chromatin remodeling complex, ACTL6B-ARID1A-SMARCA4 variant: involved in, NAS PMID:11790558
- Neural progenitor-specific SWI/SNF ATP-dependent chromatin remodeling complex, ARID1A-SMARCA2 variant: involved in, NAS PMID:11790558
- Brain-specific SWI/SNF ATP-dependent chromatin remodeling complex, ARID1B-SMARCA2 variant: involved in, NAS PMID:12368262
- Muscle cell-specific SWI/SNF ATP-dependent chromatin remodeling complex, ACTL6A-ARID1B-SMARCA4 variant: involved in, NAS PMID:11790558
- Brain-specific SWI/SNF ATP-dependent chromatin remodeling complex, ARID1B-SMARCA4 variant: involved in, NAS PMID:12368262
- Brain-specific SWI/SNF ATP-dependent chromatin remodeling complex, ARID1A-SMARCA2 variant: involved in, NAS PMID:12368262
- Muscle cell-specific SWI/SNF ATP-dependent chromatin remodeling complex, ACTL6B-ARID1A-SMARCA2 variant: involved in, NAS PMID:11790558
- beta1-catenin - LEF1 complex: involved in, NAS PMID:24847765
- SWI/SNF ATP-dependent chromatin remodeling complex, ACTL6B-ARID1B-SMARCA2 variant: involved in, NAS PMID:11790558
- Neuron-specific SWI/SNF ATP-dependent chromatin remodeling complex, ARID1B-SMARCA2 variant: involved in, NAS PMID:11790558
- SWI/SNF ATP-dependent chromatin remodeling complex, ACTL6B-ARID1B-SMARCA4 variant: involved in, NAS PMID:11790558

Identifier: GO:0045597
Synonyms: up regulation of cell differentiation; up-regulation of cell differentiation; upregulation of cell differentiation
Parent terms: is a regulation of cell differentiation; is a positive regulation of cellular process; is a positive regulation of developmental process
Regulates: positively regulates cell differentiation
Child terms with annotated genes: positive regulation of cell fate commitment (14); positive regulation of epithelial to mesenchymal transition (58); positive regulation of cell development (361); positive regulation of macrophage derived foam cell differentiation (21); positive regulation of epithelial cell differentiation (68); positive regulation of chondrocyte differentiation (18); positive regulation of fat cell differentiation (60); positive regulation of myeloid cell differentiation (99); positive regulation of myoblast differentiation (44); positive regulation of neuron differentiation (61); positive regulation of osteoblast differentiation (66); positive regulation of pigment cell differentiation (3); positive regulation of muscle cell differentiation (77); positive regulation of cardiac endothelial to mesenchymal transition (2); positive regulation of hematopoietic progenitor cell differentiation (6); positive regulation of endodermal cell differentiation (1); positive regulation of transdifferentiation (1); positive regulation of myofibroblast differentiation (2); positive regulation of cardiocyte differentiation (19); positive regulation of mesodermal cell differentiation (4); positive regulation of metanephric DCT cell differentiation (2); positive regulation of stem cell differentiation (19); positive regulation of skeletal muscle cell differentiation (9); positive regulation of tendon cell differentiation (2); positive regulation of vasculogenesis (12)
